CHEMBL173453
Homo sapiens, Probes & Drugs

Targets (6):
- ABL1 (ABL proto-oncogene 1, non-receptor tyrosine kinase): biochemical pActivity 6.0
- ABL2 (ABL proto-oncogene 2, non-receptor tyrosine kinase): biochemical pActivity 6.0
- CDK1 (cyclin dependent kinase 1): biochemical pActivity 4.08
- CSK (C-terminal Src kinase): cellular pActivity 5.37
- EGFR (epidermal growth factor receptor): biochemical pActivity 5.85
- SRC (SRC proto-oncogene, non-receptor tyrosine kinase): biochemical pActivity 7.5; cellular pActivity 6.16
